Organism: Homo sapiens
Source: ChEA3 tissue library, colon
Content: genes co-expressed with the factor in samples of this tissue

Co-expressed genes (300):
RNF150, BNC2, PRUNE2, SVIL, PDZRN3, FAT4, STON1, DMD, FOXP2, SCN7A, LPP, MAB21L2, TNS1, CACNA1C, SORBS1, LMO3, NT5DC3, PPP1R12B, LRCH2, KCNMA1, HDAC4, METTL24, TGFBR3, FBXO32, ABCA1,
LRIG1, PGM5, ANK2, AC005588.2, ITPR1, ZEB1, SLC8A1, PRDM6, NIBAN1, HIPK3, EPHA6, PDZRN4, MEIS1, DIXDC1, PBX1, FILIP1, KANK2, ASB5, ADCYAP1R1, LONRF2, AC002366.3, KIAA0408, PTCHD1, GUCY1B1, STARD9,
MYLK, ATP2B4, TBC1D1, DPP6, CACNA2D1, DIP2C, GALNT17, SLMAP, TACC1, MAMDC2, AKT3, NFIA, MESTP1, PEG3, ADCY5, CILP, AC004076.9, ACACB, SYNPO2, PTGIS, ARHGAP10, CDON, PALLD, SYNM, ARHGAP6,
NECAB1, ZCCHC24, TACR2, GTF2A1L, COL21A1, BOC, ATP1A2, ZNF652, DDR2, AMOTL1, TMTC2, MAPK4, GUCY1A1, ITGA7, MYOCD, RP11-358D17.1, PPP1R12A, KLF9, RP11-315D13.1, ELOBP3, RNF180, RP1-27C22.1, PARD3B, HLF, FYCO1,
PIK3R1, MICU3, CACNA1H, LRFN5, EPHA7, CSRP1, TLN1, STARD13, MSRB3, ANTXR2, LAMA2, RPL36P19, PRELP, JCAD, RYR2, LMOD1, CHRDL1, TNXB, IGF1R, NEXMIF, PDE5A, MTND4LP9, SLIT2, LHCGR, RSPO2,
OLFML2A, ANGPTL1, ADH1B, SYDE2, PURA, NRXN3, PGR, ROR2, RBPMS, CNR1, CAB39L, PDLIM3, PLCL1, AC013461.1, JPH2, PRKG1, PLN, CLIP4, PBX3, PDE3B, MACF1, ABCA6, PRICKLE2, C3orf70, ZBTB16,
GPRASP1, PCDH7, CASQ2, FERMT2, SAMD4A, ACTG2, CPED1, IRAG1, ITGA1, HCFC2, HSPB8, RERG, SPARCL1, RNF217, CCBE1, NPTX1, CYP4A44P, CTB-56J15.1, SPEG, MPDZ, SEMA3C, FBXO30, ZNF853, ARHGEF26, MGP,
LIFR, RAB23, LSAMP, CAMK2G, AKAP6, KCNN3, ASB2, RYR3, MTCL1, CDH19, RP11-556G22.1, MEIS2, CNN1, CFL2, FAM13B, NCAM2, PDE4D, TNC, CRYBG3, PTGER3, THBS4, SORBS2, STAC, CSPG4, POPDC1,
RP11-346E8.1, F13A1, TMEM35A, TAGLN, DPYSL3, ACTA2, NBEA, DES, AFF1, DNAAF9, RASSF8, ZHX3, SMTN, MBNL1, PDK4, RP11-208G20.3, LARGE1, CAND2, MYOM1, SCMH1, ITPKB, CCDC69, C14orf132, AGTR1, TRBV26OR9-2,
CPXM2, CEBPD, CLIP1, RP5-859I17.2, SESTD1, ZBTB47, ADAM33, RP11-494I9.1, GASK1A, CHD9, PLCB1, GNAO1, PDGFRA, HERC1, RUNX1T1, FABP7P1, RAB9B, PARVA, RUFY3, PCMTD1, FRY, SLIT3, WWTR1, HAND2, SMYD1,
FLNC, GAS1, NAV2, GSN, TMEM252, HYDIN2, LDB3, ITGA9, AHNAK2, SPART, ZNF354C, DNM1P47, DYNC2H1, FGFR2, BTC, RPL39P29, PCDHGB9P, AC017028.1, DCHS2, FGD6, RASSF3, JMY, LOC100421166, ZNF208, PLEKHO1,
KIAA1755, FNBP1, KCNH2, RORA, SHISAL1, MYH11, PRKCE, MTURN, PER3, ABL1, POPDC2, ASH1L, LSM1P1, KAT6B, SMPX, ANKRD12, RBFOX3, ARF4P4, GAB1, LRP1, CACNB2, FHL1, KIF13A, PYGO1, PLEKHH2

Transcription factor: SETBP1 (SET binding protein 1)
